Organism: Homo sapiens
Source: GeneSigDB
Tissue: Stomach
Study organism: Human
Platform: Affymetrix array (custom)
Source paper: PMID 18483624, Table11

Genes (31):
CXCL8, IL2RG, IFNGR2, B3GNT5, PSEN1, CXCL1, IGFBP1, PIGA, IL7R, ACVR1, CCL20, IL6ST, TNFRSF9, IL1R2, ICAM1, FGFR3, B3GNT1, SDC4, AREG, CD83, IFNGR1, UGT8, ACKR4, CXCL3, BMP7,
BMP2, ST6GAL1, CXCL10, LIF, OSMR, JUNB

Signature: Stomach_Marcos08_45genes
Table 1: Significantly altered genes with greater than 2.0-fold variation Genes listed have a P value of less than 0.001  with a false discovery rate calculation set at a confidence level of 80% and the cut-off for the predicted proportion of false discoveries set at 10%.
